Congenital diaphragmatic hernia
Homo sapiens, Enrichr library DisGeNET

Set type: genes associated with a disease
Resource: https://www.disgenet.org

Genes (94):
- AFP (alpha fetoprotein)
- ALDH1A2 (aldehyde dehydrogenase 1 family member A2)
- ALG9 (ALG9 alpha-1,2-mannosyltransferase)
- ANGPT1 (angiopoietin 1)
- ARID1B (AT-rich interaction domain 1B)
- ARRDC4 (arrestin domain containing 4)
- ASAH2 (N-acylsphingosine amidohydrolase 2)
- BMPR2 (bone morphogenetic protein receptor type 2)
- CCN2 (cellular communication network factor 2)
- CD79A (CD79a molecule)
- CHD2 (chromodomain helicase DNA binding protein 2)
- CHDH (choline dehydrogenase)
- CHRNG (cholinergic receptor nicotinic gamma subunit)
- COL1A1 (collagen type I alpha 1 chain)
- COL5A1 (collagen type V alpha 1 chain)
- COL5A2 (collagen type V alpha 2 chain)
- COX7B (cytochrome c oxidase subunit 7B)
- DES (desmin)
- DIH1 (diaphragmatic hernia 1)
- DIS3L2 (DIS3 like 3'-5' exoribonuclease 2)
- EDIL3 (EGF like and discoidin domains 3)
- EDN1 (endothelin 1)
- EDNRB (endothelin receptor type B)
- EFEMP2 (EGF-like fibulin extracellular matrix protein 2)
- EFNB1 (ephrin B1)
- ELF3 (E74 like ETS transcription factor 3)
- ELN (elastin)
- EPO (erythropoietin)
- FBLN5 (fibulin 5)
- FGF18 (fibroblast growth factor 18)
- FGF7 (fibroblast growth factor 7)
- FGFRL1 (fibroblast growth factor receptor like 1)
- FOXC1 (forkhead box C1)
- FOXC2 (forkhead box C2)
- FOXF1 (forkhead box F1)
- FREM1 (FRAS1 related extracellular matrix 1)
- FZD2 (frizzled class receptor 2)
- GATA4 (GATA binding protein 4)
- GATA6 (GATA binding protein 6)
- GPC3 (glypican 3)
- GPC4 (glypican 4)
- HCCS (holocytochrome c synthase)
- HLX (H2.0 like homeobox)
- HOXD13 (homeobox D13)
- HTC2 (hypertrichosis 2 (generalized, congenital))
- IGF1R (insulin like growth factor 1 receptor)
- IGF2R (insulin like growth factor 2 receptor)
- INSR (insulin receptor)
- KIAA0586 (KIAA0586)
- LCN2 (lipocalin 2)
- LEP (leptin)
- LETM1 (leucine zipper and EF-hand containing transmembrane protein 1)
- LRP2 (LDL receptor related protein 2)
- MCTP2 (multiple C2 and transmembrane domain containing 2)
- MIR200B (microRNA 200b)
- MYL2 (myosin light chain 2)
- MYOD1 (myogenic differentiation 1)
- NDUFB11 (NADH:ubiquinone oxidoreductase subunit B11)
- NELFA (negative elongation factor complex member A)
- NIPBL (NIPBL cohesin loading factor)
- NR2F2 (nuclear receptor subfamily 2 group F member 2)
- NRG1 (neuregulin 1)
- NSD2 (nuclear receptor binding SET domain protein 2)
- PIGN (phosphatidylinositol glycan anchor biosynthesis class N)
- PIM1 (Pim-1 proto-oncogene, serine/threonine kinase)
- PORCN (porcupine O-acyltransferase)
- RARB (retinoic acid receptor beta)
- RGMA (repulsive guidance molecule BMP co-receptor a)
- RHOA (ras homolog family member A)
- RPS28 (ribosomal protein S28)
- SFTPA1 (surfactant protein A1)
- SFTPA2 (surfactant protein A2)
- SFTPB (surfactant protein B)
- SFTPC (surfactant protein C)
- SHH (sonic hedgehog signaling molecule)
- SIN3A (SIN3 transcription regulator family member A)
- SLC2A10 (solute carrier family 2 member 10)
- SMAD2 (SMAD family member 2)
- SOX7 (SRY-box transcription factor 7)
- STAT3 (signal transducer and activator of transcription 3)
- STRA6 (signaling receptor and transporter of retinol STRA6)
- TBX1 (T-box transcription factor 1)
- TCF4 (transcription factor 4)
- TCF7L2 (transcription factor 7 like 2)
- TEK (TEK receptor tyrosine kinase)
- TGFB2 (transforming growth factor beta 2)
- TM7SF2 (transmembrane 7 superfamily member 2)
- TRAIP (TRAF interacting protein)
- UROD (uroporphyrinogen decarboxylase)
- VEGFA (vascular endothelial growth factor A)
- WNT11 (Wnt family member 11)
- WNT4 (Wnt family member 4)
- WT1 (WT1 transcription factor)
- ZFPM2 (zinc finger protein, FOG family member 2)
